Organism: Homo sapiens
Source: Harmonizome dataset GO Molecular Function Annotations 2025
Set type: molecular function
Association: gene-molecular function associations from curated gene annotations
Measurement: association by literature curation

Genes (27):
NOTUM PLCL1 CCL5 BDKRB2 PLCB3 PDIA3 F2RL2 PLCH1 PLCG1 PLCZ1 PLCL2 CCR5 PLCH2 PLCD1 CHRM3 PLCE1 CHRM1 PLCD3 CHRM5 PLCB2 PLCD4 PLCG2 EDNRA PLCB4 CASR
PLCB1 CCR1

Gene set: phospholipase C activity
Catalysis of the reaction: a phospholipid + H2O = 1,2-diacylglycerol + a phosphatidate. (Gene Ontology, GO_0004629)
Link: http://amigo.geneontology.org/amigo/term/GO:0004629
